# abnormal digastric muscle connection

Organism: Mus musculus
Source: Mouse Genome Informatics, Mammalian Phenotype annotations of single-gene genotypes

any anomaly in the attachment of the digastric muscles

Genes whose perturbation gives this phenotype (1):
- Sh3pxd2a (SH3 and PX domains 2A): Sh3pxd2a<tm1b(EUCOMM)Wtsi>/Sh3pxd2a<tm1b(EUCOMM)Wtsi>

Identifier: MP:0013930
Parent terms: is a abnormal digastric muscle morphology
